GO term: (2E)-enoyl-CoA hydratase activity
Species: Bos taurus
Database: Gene Ontology annotations
Description: Catalysis of the reaction: a (3R)-3-hydroxyacyl-CoA = a (2E)-enoyl-CoA + H2O.
Identifier: GO:0080023
Synonyms: (3R)-3-hydroxyacyl-CoA dehydratase activity; 3R-hydroxyacyl-CoA dehydratase activity
Parent terms: is a 3-hydroxyacyl-CoA dehydratase activity
Child terms with annotated genes: very-long-chain (3R)-3-hydroxyacyl-CoA dehydratase activity (4)
Aspect: molecular function
Evidence codes: IEA electronic annotation

Genes annotated directly: enables, IEA (5):
HACD3 HACD4 HACD1 HACD2 HSD17B4
